Organism: Homo sapiens
Source: Rat Genome Database disease ontology annotations
Evidence codes: IAGP association of genotype and phenotype

Genes annotated directly (1):
- COL9A1 (collagen type IX alpha 1 chain): IAGP from OMIM; IAGP from ClinVar PMID:11565064; IAGP from ClinVar PMID:16909383; 4 more

Disease: Stickler Syndrome, Type IV
Identifier: DOID:9001539
Synonyms: STICKLER SYNDROME, RECESSIVE; STICKLER SYNDROME, TYPE 4; STL4
Parent terms: is a Stickler syndrome
